Compound: Canertinib dihydrochloride
Species: Homo sapiens
Database: DSigDB
Evidence: ChEMBL activity

Targets (2):
- BMX (BMX non-receptor tyrosine kinase)
- EGFR (epidermal growth factor receptor)
